FK-453
Homo sapiens, Probes & Drugs

Targets (4):
- ADORA3 (adenosine A3 receptor): antagonist; biochemical pActivity 5.0; cellular pActivity 5.55
- ADORA1 (adenosine A1 receptor): antagonist; biochemical pActivity 7.74; cellular pActivity 7.75; drug target
- ADORA2A (adenosine A2a receptor): antagonist; biochemical pActivity 5.89; cellular pActivity 5.89
- ADORA2B (adenosine A2b receptor): antagonist; biochemical pActivity 6.01; cellular pActivity 6.01
